# determination of left/right asymmetry in lateral mesoderm

Organism: Sus scrofa
Source: Gene Ontology annotations
Aspect: biological process
Evidence codes: IEA electronic annotation

The establishment of the lateral mesoderm with respect to the left and right halves.

Genes annotated directly: involved in, IEA (4):
- NODAL (nodal growth differentiation factor)
- SHH (sonic hedgehog signaling molecule)
- SMAD2 (SMAD family member 2)
- SMO (smoothened, frizzled class receptor)

Identifier: GO:0003140
Parent terms: is a determination of left/right symmetry; part of lateral mesoderm development
